SLC25A15
Homo sapiens, miEAA, NPInter mature

microRNAs (9):
hsa-miR-509-3p, hsa-miR-377-3p, hsa-miR-3202, hsa-miR-518c-3p, hsa-miR-143-3p, hsa-miR-650, hsa-miR-526b-3p, hsa-miR-1827, hsa-miR-765
